# gga-miR-12248-5p

Organism: Gallus gallus
Source: miRDB v6.0
Method: targets predicted by MirTarget, scored from 50 to 100; a score above 80 is most likely real

Predicted targets, score 80 to 90 (46):
SCD5 TADA2B DRAM1 SPATA20 STAU1 SLC7A14 LOC417937 SLC30A10 USP20 LOC416086 CALM1 NOTCH2 ITGB3 KIAA0232 PFKFB2 SSTR2 ARHGAP24 ELFN2 MFNG KDM6A RBM19 PRX RAD51B AMACR PHPT1L
NSMF LYPLA2 NUP58 NHLH1 CCDC25 CNR1 ELAVL4 DELE ARHGDIA SEPSECS UFM1 FASN BORCS5 PIGU SF3B4 MAN2C1 DAB1 PHRF1 DCX MAP7 ARHGAP21

Predicted targets, score 90 to 100 (15):
- ATP2A3 (ATPase sarcoplasmic/endoplasmic reticulum Ca2+ transporting 3)
- CERT1 (ceramide transporter 1)
- FAM20B (FAM20B, glycosaminoglycan xylosylkinase)
- GATA4 (GATA binding protein 4)
- HNRNPR (heterogeneous nuclear ribonucleoprotein R)
- KCNS3 (potassium voltage-gated channel modifier subfamily S member 3)
- MGAT3 (beta-1,4-mannosyl-glycoprotein 4-beta-N-acetylglucosaminyltransferase)
- NAIF1 (nuclear apoptosis inducing factor 1)
- PABIR2 (family with sequence similarity 122A)
- PKP1 (plakophilin 1)
- POF1B (premature ovarian failure, 1B)
- RAB41 (RAB41, member RAS oncogene family)
- SLC36A1 (solute carrier family 36 member 1)
- VIPR1 (vasoactive intestinal peptide receptor 1)
- ZNRF1 (zinc and ring finger 1)

Transcript models since retired from RefSeq, score 80 or more (50):
- XM_015297546
- XM_015297543
- XM_004947708
- XM_015297545
- XM_004935306
- XM_015290952
- XM_015298004
- XM_015288338
- XM_015285185
- XM_015282141
- XM_015288333
- XM_015297292
- XM_003641883
- XM_015286718
- XM_015289555
- XM_015277634
- XM_015276480
- XM_015284104
- XM_015279011
- XM_015290924
- XM_004941112
- XM_015290281
- XM_015290948
- XM_004941111
- XM_015290936
- XM_414421
- XM_015276489
- XM_015274891
- XM_015289832
- XM_015288343
- XM_015290919
- XM_015290922
- XM_015293261
- XM_015285073
- XM_015290931
- XM_015285194
- XM_015290933
- XM_015290950
- XM_015290934
- XM_015280091
- XM_015277635
- XM_015285179
- XM_015287722
- XM_015290932
- XM_426211
- XM_015276490
- XM_015277636
- XM_015276493
- XM_015284635
- XM_015290935
